Organism: Homo sapiens
Source: Alliance of Genome Resources disease annotations
Evidence codes: IAGP association of genotype and phenotype

Associated genes (1):
- SDHD (succinate dehydrogenase complex subunit D): implicated, IAGP

Disease: pheochromocytoma/paraganglioma syndrome 1
A paraganglioma characterized by the development of neuroendocrine tumors, usually in adulthood that has material_basis_in heterozygous mutation in the SDHD gene.
Identifier: DOID:0061216
Synonyms: familial paragangliomas, 1; Paragangliomas 1; Paragangliomas, Familial Nonchromaffin, 1; PGL1; PPGL1
Parent terms: is a Hereditary Paraganglioma-Pheochromocytoma Syndromes
